Gene list: PMC9640580-41467 2022 34519 MOESM5 ESM.xlsx-synthetic Oligo Pull down-Human Gene Name
Species: Homo sapiens
Database: Enrichr library Rummagene signatures
Study: PMC9640580
Set type: gene sets mined from supplementary tables of open-access papers
Resource: https://rummagene.com/

Labelled down (189):
SSBP1, PSMA5, HMCES, HSP90AB1, EIF2B5, PSMD2, PA2G4, PIP4K2C, EEF1G, THOC2, ALDOA, EFTUD2, CSNK2B, HSP90AB3P, EIF2S2, MNAT1, APTX, PDE8A, BMS1, EPRS1, DDX23, RBMX, BRIP1, SNU13, IGF2BP3,
PCCB, RPA3, EIF2S3, RFC4, DDX3X, IFT140, XRCC5, PFKM, GPI, FAAP100, UBTF, RAD52, ASCC2, WDR36, EIF2B4, ATR, SRBD1, TFAM, EIF2S3B, DCLRE1A, POLR1E, RTEL1, BTRC, EEFSEC, EME2,
H1-5, HADHB, KPNA2, REXO4, PSMC1, EIF2B2, ACACB, HNRNPAB, SUB1, RECQL, TOP1, YBX2, H3-5, PARP1, XRCC6, EEF1A2, PC, GKAP1, DDX41, CSNK2A1, SMARCAL1, NPEPL1, TKTL2, RPS27A, H3-3A,
RNASEH1, UACA, FANCG, TOP2A, MCCC2, NOP56, PSMA6, CUL1, NME1, MUS81, PARP9, NUDT16, MTHFD1, WRN, GNL3, KIF22, FBXL12, DDX27, RBBP8, ATP5F1B, EIF2S1, VPS25, HELQ, ABCF1, FANCM,
POLQ, RCL1, RPL35A, FBL, RFC1, MRE11, DDX17, PUM3, CIP2A, VCP, PSMD8, FEN1, ACACA, RFC5, PSMA7, SNRNP200, POLR2E, ATP5F1A, HPGDS, PCNA, HLTF, WDR43, PNKP, RPA2, DDX54,
NEK2, VDAC2, RECQL4, POLR1A, POLA2, DBT, CSNK2A3, PIWIL1, PSMD13, AURKA, U2AF2, THOC1, EME1, GTF2H1, MCCC1, SRP72, ERCC3, LDHB, PSMC4, POLR1C, ALDOB, TRIP4, CETN3, CSNK2A2, THOC7,
RBM14-RBM4, UTP15, RAD50, HEATR1, THOC5, BCAS2, POLR2H, DNA2, PSMA1, TOP3A, RPA1, CDC5L, THOC3, RMI1, TDRD3, NOP2, PRPS1, H2AX, PCCA, PRKDC, TOPBP1, EIF2B3, NOP58, FANCA, NAT10,
ATRIP, PRPS2, DNAJC9, DHX57, RFC2, UTP4, RFC3, RUVBL2, TOP3B, PRPF3, RBM14, FANCB, PDCD11, DDX1
